# GDP-dissociation inhibitor activity

Organism: Dictyostelium discoideum
Source: Gene Ontology annotations
Aspect: molecular function
Evidence codes: IBA biological aspect of ancestor; IEA electronic annotation

Prevents the dissociation of GDP from a GTPase, thereby preventing GTP from binding.

Genes annotated directly (3):
- DDB_G0268034 (Rab GDP dissociation inhibitor alpha): enables, IEA
- DDB_G0280143 (Rab escort protein): enables, IEA
- eIF5 (eukaryotic translation initiation factor 5): enables, IBA

Further genes annotated to more specific terms (2):
- rdiA (hypothetical protein)
- rdiB (rho GDP-dissociation inhibitor-like protein)

Identifier: GO:0005092
Synonyms: GDI
Parent terms: is a GTPase regulator activity
Child terms with annotated genes: Rab GDP-dissociation inhibitor activity (1); Rho GDP-dissociation inhibitor activity (2)
